Organism: Saccharomyces cerevisiae S288C
Source: Gene Ontology annotations
Aspect: cellular component
Evidence codes: IPI physical interaction

Genes annotated directly (2):
- CUE1 (Cue1p): part of, IPI PMID:23665230
- UBC7 (E2 ubiquitin-conjugating protein UBC7): part of, IPI PMID:23665230

GO term: CUE1-UBC7 ubiquitin-conjugating enzyme complex
A protein complex capable of ubiquitin-conjugating enzyme activity during ER-associated protein degradation (ERAD). In S. cerevisiae, UBC7 is the ubiquitin-conjugating enzyme (E2) and requires binding to the ER surface by CUE1.
Identifier: GO:1990389
Synonyms: CUE1-UBC7 ubiquitin-conjugating enzyme (E2)
Parent terms: is a ER ubiquitin ligase complex; is a ubiquitin conjugating enzyme complex
